# bile acid transmembrane transporter activity

Organism: Danio rerio
Source: Gene Ontology annotations
Aspect: molecular function
Evidence codes: IBA biological aspect of ancestor; IEA electronic annotation

Enables the transfer of bile acid from one side of a membrane to the other. Bile acids are any of a group of steroid carboxylic acids occurring in bile, where they are present as the sodium salts of their amides with glycine or taurine.

Genes annotated directly (2):
- abcb11b (ATP binding cassette subfamily B member 11b): enables, IEA
- slco1d1 (solute carrier organic anion transporter family, member 1D1): enables, IBA

Further genes annotated to more specific terms (3):
- abcb11a (ATP binding cassette subfamily B member 11a)
- slc10a1 (solute carrier family 10 member 1)
- slc10a4 (solute carrier family 10 member 4)

Identifier: GO:0015125
Parent terms: is a carboxylic acid transmembrane transporter activity; is a lipid transmembrane transporter activity
Child terms with annotated genes: bile acid:sodium symporter activity (2); canalicular bile acid transmembrane transporter activity (2); ABC-type bile acid transporter activity (2)
